Organism: Arabidopsis thaliana
Source: Gene Ontology annotations
Aspect: biological process
Evidence codes: IMP mutant phenotype

Genes annotated directly (2):
- GSH1 (glutamate-cysteine ligase): acts upstream of or within, IMP PMID:8090752
- PAD3 (Cytochrome P450 superfamily protein): acts upstream of or within, IMP PMID:8090752

Further genes annotated to more specific terms (14):
MKK9, MPK6, ATR1, CYP71A12, MPK3, WRKY33, CYP79B3, CYP79B2, NAC042, WRKY70, CYP71A13, GSTU4, GGP1, WES1

GO term: indole phytoalexin biosynthetic process
The chemical reactions and pathways resulting in the formation of indole phytoalexins, any indole compound produced by plants as part of their defense response.
Identifier: GO:0009700
Synonyms: indole phytoalexin anabolism; indole phytoalexin biosynthesis; indole phytoalexin formation; indole phytoalexin synthesis
Parent terms: is a indole-containing compound biosynthetic process; is a phytoalexin biosynthetic process
Child terms with annotated genes: camalexin biosynthetic process (15)
